Disease: Bardet-Biedl syndrome 16
Species: Danio rerio
Database: Alliance of Genome Resources disease annotations
Description: A Bardet-Biedl syndrome that has material basis in homozygous or compound heterozygous mutations in the SDCCAG8 gene on chromosome 1q43.
Identifier: DOID:0110138
Synonyms: BBS16
Parent terms: is a Bardet-Biedl syndrome
Evidence codes: IEA electronic annotation

Associated genes (1):
- sdccag8 (SHH signaling and ciliogenesis regulator sdccag8): implicated via orthology, IEA based on SDCCAG8 (Hsa), Sdccag8 (Mmu)
